Hematopoietic stem cell, Embryo
Homo sapiens, CellMarker 2.0

Cell Ontology: CL:0000037
Papers: Origin of the hematopoietic system in the human embryo. FEBS letters 2016 (PMID 27597316) | Mapping human haematopoietic stem cells from haemogenic endothelium to birth. Nature 2022 (PMID 35418685)
Tissue: Embryo
Condition: normal

Marker genes (8):
- ITGA4 (integrin subunit alpha 4): experiment (PMID 35418685)
- SPINK2 (serine peptidase inhibitor Kazal type 2): experiment (PMID 35418685)
- CD34 (CD34 molecule): experiment (PMID 35418685)
- EMCN (endomucin): experiment (PMID 35418685)
- THY1 (Thy-1 cell surface antigen): experiment (PMID 35418685)
- PROCR (protein C receptor): experiment (PMID 35418685)
- ACE (angiotensin I converting enzyme): experiment (PMID 27597316, 35418685)
- RAB27B (RAB27B, member RAS oncogene family): experiment (PMID 35418685)
